GO0007369 gastrulation
Homo sapiens, miEAA, miRWalk GO mature

microRNAs (68):
- hsa-let-7b-5p
- hsa-miR-1-3p
- hsa-miR-10b-5p
- hsa-miR-1180-3p
- hsa-miR-1226-3p
- hsa-miR-124-3p
- hsa-miR-125a-5p
- hsa-miR-125b-5p
- hsa-miR-1285-3p
- hsa-miR-130b-3p
- hsa-miR-132-3p
- hsa-miR-150-5p
- hsa-miR-155-5p
- hsa-miR-15a-5p
- hsa-miR-16-5p
- hsa-miR-17-3p
- hsa-miR-17-5p
- hsa-miR-183-5p
- hsa-miR-186-5p
- hsa-miR-18a-5p
- hsa-miR-196b-5p
- hsa-miR-19a-3p
- hsa-miR-19b-3p
- hsa-miR-200a-3p
- hsa-miR-200b-3p
- hsa-miR-204-5p
- hsa-miR-20a-5p
- hsa-miR-21-5p
- hsa-miR-214-3p
- hsa-miR-221-3p
- hsa-miR-222-3p
- hsa-miR-23b-3p
- hsa-miR-25-3p
- hsa-miR-26a-5p
- hsa-miR-26b-5p
- hsa-miR-27a-3p
- hsa-miR-296-3p
- hsa-miR-29b-3p
- hsa-miR-302b-3p
- hsa-miR-30a-5p
- hsa-miR-30c-2-3p
- hsa-miR-30c-5p
- hsa-miR-30d-5p
- hsa-miR-320a-3p
- hsa-miR-324-3p
- hsa-miR-324-5p
- hsa-miR-335-5p
- hsa-miR-34a-5p
- hsa-miR-372-3p
- hsa-miR-375-3p
- hsa-miR-380-5p
- hsa-miR-454-3p
- hsa-miR-484
- hsa-miR-485-5p
- hsa-miR-504-5p
- hsa-miR-590-5p
- hsa-miR-605-5p
- hsa-miR-608
- hsa-miR-612
- hsa-miR-615-3p
- hsa-miR-652-3p
- hsa-miR-7-5p
- hsa-miR-744-5p
- hsa-miR-877-3p
- hsa-miR-877-5p
- hsa-miR-92a-3p
- hsa-miR-93-5p
- hsa-miR-99a-5p
